Organism: Mus musculus
Source: miEAA, GO Annotations indirect mature

microRNAs (5):
mmu-miR-21a-5p, mmu-miR-124-3p, mmu-miR-340-5p, mmu-miR-149-5p, mmu-miR-497a-5p

microRNA set: regulation of establishment of blood-brain barrier (GO:0090210)
